Organism: Homo sapiens
Source: ChEA3 tissue library, ovary
Content: genes co-expressed with the factor in samples of this tissue

Co-expressed genes (300):
MRPL15, EIF3E, API5, ARMC1, INTS8, DCAF13, COPS5, RMDN1, NUDCD1, RARS1, ACTL6A, POLR2K, GGH, RBIS, MRPL13, MRPL35, NBN, CIBAR1, CEBPZ, NIFK, RP11-111K18.1, FASTKD3, POLE2, PLEKHF2, LIN9,
RAD54B, MMADHC, RPL7, CCT2, RIOX2, KIF18A, VDAC3, NUP54, YWHAZ, PSMG2, PPP2CA, PPP1CC, ALG6, TTK, SNX16, LYPLA1, TFAM, ABCE1, HMGB1, CCT4, MSH2, BTF3L4P2, WDR89, UBE2V2, EMC2,
TGS1, TCP1, HMMR, COPB1, TMEM70, PSMA1, MTDH, PDCD6IP, CDC27, DDIAS, SLC25A32, U2SURP, AZIN1, PSMA5, DDX1, MRPS22, PARPBP, GLMN, MRPL1, ATP5PB, CCNE2, NUF2, NDC1, ASNSD1, CDK1,
MFF, DYNC1LI1, UBE2A, RPAP3, NDUFB9, FBXO5, OBI1, FASTKD2, ASF1A, RPF2, SUCLG1, SASS6, RNF138, INTS14, CCNB1, FASTKD1, CPSF3, KIF11, ORMDL1, HAT1, CBX3, TRAPPC13, CEP55, NUP37, NOL11,
ATAD2, EIF3H, ESD, TWF1, DEPDC1, DPM1, PSMD12, TBK1, STIL, MYCBP, CSE1L, WDR75, ORC3, MRPL47, CEP20, SRSF3, BORA, CCDC59, RPS13, DDX50, MYNN, OTUD6B, RFC4, SRP72, DNA2,
WDR43, MED31, GTF2H2C_2, ANKRD49, OLA1, WASHC5, ERCC6L, COA6, PRIM2, EEF1AKMT2, CPNE3, RAD21, ISCA1, RMP64, SKA3, DBF4, RP11-564D11.3, SNX5, FOXN2, FANCL, ATP6V1H, POLR2B, FBXO4, THUMPD3, CCNA2,
FAR1, ZDHHC6, SLC71A1, GLO1, RAB2A, PPP6C, ZMYM1, SNX6, XRCC4, PRPF4, DENR, HSPD1, TSN, PNO1, DIMT1, CCT5, DLGAP5, DPY19L4, YES1, PDSS1, SETD9, SCYL2, NCAPG, TIMM23, DHX15,
PEX3, CDC25C, OSGEPL1, HPF1, YARS2, FARSB, COMMD3, RPL30, ZFAND1, LRPPRC, EEF1B2, SPA17, MRPS35, ZBTB6, TAF5, NOL8, SNAPIN, KPNA2, ZW10, NT5C3A, SLC25A12, RBL1, METTL4, HIKESHI, BTBD1,
UQCRB, GNPNAT1, G3BP1, NDUFV2, MRPS10, TRMT10C, RPL6, PPA1, LTV1, SSB, NXT1, GNG10, ACADM, NUSAP1, FH, USP1, G2E3, RAB14, LARP4, SRSF10, SMC2, ARHGAP11A, PPHLN1, RSL1D1, TAF9B,
IPO11, RPL19, NAA50, RNF139, HSPA8, EIF3J, RPL12, PPIL1, CDC23, ZBTB33, NPM1, C18ORF21, ORC5, METAP2, CALM2, MIS12, ANLN, SMC4, NEDD1, TMEM128, CHAC2, IMMT, SELENOF, RAN, NUDT12,
MANEA, USP10, CEP57, PDCD10, VBP1, VAMP7, SUMO2, FKBP3, YEATS4, RAD51AP1, ZNF572, AASDH, TRIT1, STXBP3, PRKAA1, MASTL, MRPL39, C14orf119, ASPM, ECT2, KATNBL1, RAB5IF, DLAT, UBE2D3, GORAB,
DNAJC21, GYG1, CDK7, EIF3M, TMED2, RPS7, NUP58, DRAM2, GDI2, SF3A3, ABHD10, METTL18, CYCS, HSPA4, MEMO1, BZW2, AP3M1, ILF2, CCT8, UTP18, KPNA3, PSMD10, DARS2, LRRC40, GOLGA7

Transcription factor: MTERF3 (mitochondrial transcription termination factor 3)
